microRNA: hsa-miR-1249-3p
Species: Homo sapiens
Database: DIANA-TarBase v9

Targets supported by HITS-CLIP (91):
- AARS1 (alanyl-tRNA synthetase 1)
- ADGRG1 (adhesion G protein-coupled receptor G1)
- AKAP12 (A-kinase anchoring protein 12)
- ALDOA (aldolase, fructose-bisphosphate A)
- ALMS1 (ALMS1 centrosome and basal body associated protein)
- ANKRD18A (ankyrin repeat domain 18A)
- APBA2 (amyloid beta precursor protein binding family A member 2)
- ARFGEF1 (ARF guanine nucleotide exchange factor 1)
- ARHGAP35 (Rho GTPase activating protein 35)
- ASAP1 (ArfGAP with SH3 domain, ankyrin repeat and PH domain 1)
- ATP2A2 (ATPase sarcoplasmic/endoplasmic reticulum Ca2+ transporting 2)
- ATP2B4 (ATPase plasma membrane Ca2+ transporting 4)
- ATP6V1A (ATPase H+ transporting V1 subunit A)
- CABIN1 (calcineurin binding protein 1)
- CACNA1E (calcium voltage-gated channel subunit alpha1 E)
- CHORDC1 (cysteine and histidine rich domain containing 1)
- DDX3X (DEAD-box helicase 3 X-linked)
- DHRS1 (dehydrogenase/reductase 1)
- DOCK4 (dedicator of cytokinesis 4)
- EIF4G3 (eukaryotic translation initiation factor 4 gamma 3)
- ELFN1 (extracellular leucine rich repeat and fibronectin type III domain containing 1)
- EPHA4 (EPH receptor A4)
- EPN1 (epsin 1)
- FAAH (fatty acid amide hydrolase)
- G3BP2 (G3BP stress granule assembly factor 2)
- GGNBP2 (gametogenetin binding protein 2)
- GNAQ (G protein subunit alpha q)
- H3C1 (H3 clustered histone 1)
- HERC3 (HECT and RLD domain containing E3 ubiquitin protein ligase 3)
- HSPA1A (heat shock protein family A (Hsp70) member 1A)
- HSPA1B (heat shock protein family A (Hsp70) member 1B)
- IGF2R (insulin like growth factor 2 receptor)
- IPO7 (importin 7)
- JAG2 (jagged canonical Notch ligand 2)
- KALRN (kalirin RhoGEF kinase)
- KIF21A (kinesin family member 21A)
- KPNB1 (karyopherin subunit beta 1)
- KRT222 (keratin 222)
- LDLR (low density lipoprotein receptor)
- LTAP1 (lipid transport auxiliary protein 1)
- MACF1 (microtubule actin crosslinking factor 1)
- MAP3K4 (mitogen-activated protein kinase kinase kinase 4)
- MBP (myelin basic protein)
- MCM7 (minichromosome maintenance complex component 7)
- MEF2A (myocyte enhancer factor 2A)
- MIER1 (MIER1 transcriptional regulator)
- MRPS11 (mitochondrial ribosomal protein S11)
- MSL2 (MSL complex subunit 2)
- NEGR1 (neuronal growth regulator 1)
- NOTCH1 (notch receptor 1)
- NTN4 (netrin 4)
- OGFOD1 (2-oxoglutarate and iron dependent oxygenase domain containing 1)
- OGT (O-linked N-acetylglucosamine (GlcNAc) transferase)
- PCBP2 (poly(rC) binding protein 2)
- PCYT2 (phosphate cytidylyltransferase 2, ethanolamine)
- PHACTR1 (phosphatase and actin regulator 1)
- PLCB1 (phospholipase C beta 1)
- PLD3 (phospholipase D family member 3)
- PNN (pinin, desmosome associated protein)
- POGZ (pogo transposable element derived with ZNF domain)
- POU3F4 (POU class 3 homeobox 4)
- PPM1E (protein phosphatase, Mg2+/Mn2+ dependent 1E)
- PPP4R3B (protein phosphatase 4 regulatory subunit 3B)
- PTBP1 (polypyrimidine tract binding protein 1)
- PTP4A2 (protein tyrosine phosphatase 4A2)
- PTPN1 (protein tyrosine phosphatase non-receptor type 1)
- PTPRF (protein tyrosine phosphatase receptor type F)
- RAP2C (RAP2C, member of RAS oncogene family)
- RASAL2 (RAS protein activator like 2)
- RXRB (retinoid X receptor beta)
- RYR2 (ryanodine receptor 2)
- SETD2 (SET domain containing 2, histone lysine methyltransferase)
- SLC17A7 (solute carrier family 17 member 7)
- SLC23A2 (solute carrier family 23 member 2)
- SLC49A4 (solute carrier family 49 member 4)
- SLC7A11 (solute carrier family 7 member 11)
- SLC9B2 (solute carrier family 9 member B2)
- SLU7 (spliceosome associated SLU7)
- SMS (spermine synthase)
- SYNCRIP (synaptotagmin binding cytoplasmic RNA interacting protein)
- TAF15 (TATA-box binding protein associated factor 15)
- TANK (TRAF family member associated NFKB activator)
- TARS2 (threonyl-tRNA synthetase 2, mitochondrial)
- TLN2 (talin 2)
- TMED1 (transmembrane p24 trafficking protein 1)
- TNKS2 (tankyrase 2)
- TRMT10A (tRNA methyltransferase 10A)
- TSG101 (tumor susceptibility 101)
- USP33 (ubiquitin specific peptidase 33)
- WNK2 (WNK lysine deficient protein kinase 2)
- YME1L1 (YME1 like 1 ATPase)

Targets supported by HITS-CLIP, PAR-CLIP (6):
DYNC1H1 PDS5B CCT5 NUMA1 WBP2 LOC112694756

Targets supported by HITS-CLIP, PAR-CLIP, qCLASH (1):
- ACTR2 (actin related protein 2)

Targets supported by PAR-CLIP (124):
ADAR, ADO, AKT1S1, ALDH1A3, ANKRD11, ANKRD17, ANKS6, AP1B1, AP1S1, AP2B1, APLP2, APP, ARHGAP17, ARHGDIA, ASF1B, BCL9, BCR, BRPF1, CALR, CAPN2, CCN1, CDK6, CLTC, CNN3, COL6A1,
COL6A2, CREB5, CSDE1, CSNK1D, CTNNB1, CTTN, DBN1, DDRGK1, DDX23, DDX39B, DDX54, DENND4B, DLG5, EEF2, EGFR, EI24, ERGIC3, FASN, FLNA, GATAD2A, GNAI2, GNAS, GNB2, GRB7, GTPBP2,
H2BC21, H2BC5, H3-3B, HIBADH, HNRNPH1, HUWE1, HYOU1, IFRD2, ILF3, IRX2, JUNB, KMT2D, LIMA1, LRRC14, MGA, MMP15, MRPS25, MTHFS, MUC5B, NACC1, NCKAP1, NDST1, NEFL, NEK2, NFE2L1,
NHSL3, NOM1, NRP1, NUCLEOLIN, NUP210, OS9, PARP1, PEBP1, PFKM, PHF3, PLCG1, PLEC, PLPPR2, PPP1CC, PRMT5, PRRC2B, PRRC2C, PSD4, PSMD8, RAB7A, RALY, RNF10, RPN2, RPRD2, RPS16,
S100A6, SBNO1, SEMA7A, SH3BP5L, SHC1, SLC25A6, SLC2A1, SLC38A10, SNRNP200, SPEN, SRGAP2, SRSF10, SS18, STRN4, TBC1D10B, TKT, TMEM41A, TMX4, TSPYL1, TUBA1B, UBE2H, UBE2S, ZNF341, ZYX

Targets supported by qCLASH (12):
- LMBR1L (limb development membrane protein 1 like)
- ACTN4 (actinin alpha 4)
- TMEM256-PLSCR3 (TMEM256-PLSCR3 readthrough (NMD candidate))
- HIC1 (HIC ZBTB transcriptional repressor 1)
- TOMM20 (translocase of outer mitochondrial membrane 20)
- OVCH2 (ovochymase 2)
- JUN (Jun proto-oncogene, AP-1 transcription factor subunit)
- LTBR (lymphotoxin beta receptor)
- SRRM2 (serine/arginine repetitive matrix 2)
- ACADVL (acyl-CoA dehydrogenase very long chain)
- FOXRED2 (FAD dependent oxidoreductase domain containing 2)
- FOXK1 (forkhead box K1)
